Altered location of the longitudinal column in the fibrous sheath
Homo sapiens, Human Phenotype Ontology gene annotations

The fibrous sheath is a structure in the midpiece of the sperm flagellum surrounding the outer dense fibers. It comprises two longitudinal columns and transverse ribs. In case of altered location of the longitudinal column in the fibrous sheath the symmetrical structure is lost, most commonly with the columns not being opposite to each other, which can be visualized by electron microscopy.

Identifier: HP:0034947
Parent terms: is a Abnormal sperm tail morphology

Genes with this phenotype in their diseases (1):
- DNALI1 (dynein axonemal light intermediate chain 1): spermatogenic failure 83 (OMIM:620354, 1/1)
